Organism: Homo sapiens
Source: Enrichr library Rummagene signatures
Set type: gene sets mined from supplementary tables of open-access papers
Resource: https://rummagene.com/

Labelled down (121):
- AASS (aminoadipate-semialdehyde synthase)
- ADAM22 (ADAM metallopeptidase domain 22)
- ADAMTS9 (ADAM metallopeptidase with thrombospondin type 1 motif 9)
- ADCY8 (adenylate cyclase 8)
- ALDH3A2 (aldehyde dehydrogenase 3 family member A2)
- APELA (apelin receptor early endogenous ligand)
- ARHGAP18 (Rho GTPase activating protein 18)
- ARHGAP26 (Rho GTPase activating protein 26)
- ATRNL1 (attractin like 1)
- BBS2 (Bardet-Biedl syndrome 2)
- BCL2 (BCL2 apoptosis regulator)
- BOC (BOC cell adhesion associated, oncogene regulated)
- BRINP2 (BMP/retinoic acid inducible neural specific 2)
- CA12 (carbonic anhydrase 12)
- CACNA1A (calcium voltage-gated channel subunit alpha1 A)
- CBLN4 (cerebellin 4 precursor)
- CCND2 (cyclin D2)
- CD34 (CD34 molecule)
- CDH5 (cadherin 5)
- CEND1 (cell cycle exit and neuronal differentiation 1)
- CHRM3 (cholinergic receptor muscarinic 3)
- CHST11 (carbohydrate sulfotransferase 11)
- CNR1 (cannabinoid receptor 1)
- CTSC (cathepsin C)
- CTXND1 (cortexin domain containing 1)
- DENND2A (DENN domain containing 2A)
- DHRS3 (dehydrogenase/reductase 3)
- DIO2 (iodothyronine deiodinase 2)
- DIRAS2 (DIRAS family GTPase 2)
- DMD (dystrophin)
- DOCK10 (dedicator of cytokinesis 10)
- DRD2 (dopamine receptor D2)
- DTNA (dystrobrevin alpha)
- DTX4 (deltex E3 ubiquitin ligase 4)
- EHD4 (EH domain containing 4)
- EPAS1 (endothelial PAS domain protein 1)
- EPB41L4B (erythrocyte membrane protein band 4.1 like 4B)
- EPHA5 (EPH receptor A5)
- ERICH3 (glutamate rich 3)
- FEZF1 (FEZ family zinc finger 1)
- FREM2 (FRAS1 related extracellular matrix 2)
- GALNT5 (polypeptide N-acetylgalactosaminyltransferase 5)
- GCNT1 (glucosaminyl (N-acetyl) transferase 1)
- GLUL (glutamate-ammonia ligase)
- GPR37 (G protein-coupled receptor 37)
- GRIK2 (glutamate ionotropic receptor kainate type subunit 2)
- GRIN2B (glutamate ionotropic receptor NMDA type subunit 2B)
- HHIP (hedgehog interacting protein)
- HS3ST5 (heparan sulfate-glucosamine 3-sulfotransferase 5)
- HS6ST1 (heparan sulfate 6-O-sulfotransferase 1)
- IGF1 (insulin like growth factor 1)
- INKA2 (inka box actin regulator 2)
- ITGBL1 (integrin subunit beta like 1)
- KCND3 (potassium voltage-gated channel subfamily D member 3)
- KCNE4 (potassium voltage-gated channel subfamily E regulatory subunit 4)
- KCNIP4 (potassium voltage-gated channel interacting protein 4)
- KCNJ6 (potassium inwardly rectifying channel subfamily J member 6)
- KCNMB2 (potassium calcium-activated channel subfamily M regulatory beta subunit 2)
- KCNMB4 (potassium calcium-activated channel subfamily M regulatory beta subunit 4)
- KCTD12 (potassium channel tetramerization domain containing 12)
- KIT (KIT proto-oncogene, receptor tyrosine kinase)
- KLHDC8A (kelch domain containing 8A)
- LIN7A (lin-7 cell polarity scaffold A)
- LONRF2 (LON peptidase N-terminal domain and ring finger 2)
- LRRC8B (leucine rich repeat containing 8 VRAC subunit B)
- MAGI1 (membrane associated guanylate kinase, WW and PDZ domain containing 1)
- MSI2 (musashi RNA binding protein 2)
- MSTN (myostatin)
- MYO16 (myosin XVI)
- NOS2 (nitric oxide synthase 2)
- OGDHL (oxoglutarate dehydrogenase L)
- OLIG1 (oligodendrocyte transcription factor 1)
- OSBP2 (oxysterol binding protein 2)
- PCDH18 (protocadherin 18)
- PDE9A (phosphodiesterase 9A)
- PDP1 (pyruvate dehydrogenase phosphatase catalytic subunit 1)
- PHLDA1 (pleckstrin homology like domain family A member 1)
- PI15 (peptidase inhibitor 15)
- PIK3R1 (phosphoinositide-3-kinase regulatory subunit 1)
- PLAAT3 (phospholipase A and acyltransferase 3)
- PLAAT5 (phospholipase A and acyltransferase 5)
- PLCB1 (phospholipase C beta 1)
- PLPPR5 (phospholipid phosphatase related 5)
- PPARA (peroxisome proliferator activated receptor alpha)
- PPARGC1A (PPARG coactivator 1 alpha)
- PRDM1 (PR/SET domain 1)
- PRKCB (protein kinase C beta)
- PTCH1 (patched 1)
- PTCHD1 (patched domain containing 1)
- PTPN3 (protein tyrosine phosphatase non-receptor type 3)
- PTPRG (protein tyrosine phosphatase receptor type G)
- RAB38 (RAB38, member RAS oncogene family)
- RASL11A (RAS like family 11 member A)
- REV3L (REV3 like, DNA directed polymerase zeta catalytic subunit)
- RFFL (ring finger and FYVE like domain containing E3 ubiquitin protein ligase)
- RIPOR2 (RHO family interacting cell polarization regulator 2)
- ROBO2 (roundabout guidance receptor 2)
- SALL1 (spalt like transcription factor 1)
- SCG2 (secretogranin II)
- SCN3A (sodium voltage-gated channel alpha subunit 3)
- SCN7A (sodium voltage-gated channel alpha subunit 7)
- SEMA3A (semaphorin 3A)
- SEZ6L (seizure related 6 homolog like)
- SGPP2 (sphingosine-1-phosphate phosphatase 2)
- SHROOM2 (shroom family member 2)
- SLAIN1 (SLAIN family member 1)
- SLC38A11 (solute carrier family 38 member 11)
- SLC7A14 (solute carrier family 7 member 14)
- SLC9A2 (solute carrier family 9 member A2)
- SLC9A4 (solute carrier family 9 member A4)
- SORL1 (sortilin related receptor 1)
- ST3GAL1 (ST3 beta-galactoside alpha-2,3-sialyltransferase 1)
- ST8SIA1 (ST8 alpha-N-acetyl-neuraminide alpha-2,8-sialyltransferase 1)
- SYNE2 (spectrin repeat containing nuclear envelope protein 2)
- SYNE3 (spectrin repeat containing nuclear envelope family member 3)
- THRB (thyroid hormone receptor beta)
- TMEM132B (transmembrane protein 132B)
- TNFRSF21 (TNF receptor superfamily member 21)
- TRIL (TLR4 interactor with leucine rich repeats)
- TSHZ2 (teashirt zinc finger homeobox 2)
- YME1L1 (YME1 like 1 ATPase)

Gene list: PMC9067149-MOL2-16-1891-s001.xlsx-3034 down-SYMBOL
Study: PMC9067149
